# Lymphoma_Kaminski03_19genes

Organism: Homo sapiens
Source: GeneSigDB
Tissue: Lymphoma
Study organism: Human
Platform: Affymetrix human genome U133 (HG-U133A and HG-133B)
Source paper: PMID 12946996, Table11

Table 1. NFAT-dependent genes with differential expression in UCB versus AB CD4+ T cells Criteria for inclusion were as follows: at least one present (P) call and FC >/= 2 and change call is not equal to no change (NC). A negative number (*) indicates lower expression in UCB than AB; a positive number  higher expression in UCB than AB; -  the gene did not meet inclusion criteria at that time point; and genes with multiple results indicate multiple probe sets for that gene on the microarray.

Genes (14):
- CCL3 (C-C motif chemokine ligand 3)
- CCNA2 (cyclin A2)
- CCNE2 (cyclin E2)
- CD40LG (CD40 ligand)
- CDKN1A (cyclin dependent kinase inhibitor 1A)
- CSF2 (colony stimulating factor 2)
- CTLA4 (cytotoxic T-lymphocyte associated protein 4)
- IFNG (interferon gamma)
- IL13 (interleukin 13)
- IL2RA (interleukin 2 receptor subunit alpha)
- IL3 (interleukin 3)
- IL4 (interleukin 4)
- IL5 (interleukin 5)
- TNF (tumor necrosis factor)
